identical protein binding (part 2 of 4)
Homo sapiens, Gene Ontology annotations

Binding to an identical protein or proteins.

Identifier: GO:0042802
Synonyms: isoform-specific homophilic binding
Parent terms: is a protein binding
Child terms with annotated genes: protein homodimerization activity (723)
Aspect: molecular function
Further genes annotated only to more specific terms: 429
Evidence codes: EXP inferred from experiment; IBA biological aspect of ancestor; IDA direct assay; IEA electronic annotation; IMP mutant phenotype; IPI physical interaction; ISS sequence or structural similarity; NAS non-traceable author statement; TAS traceable author statement

Genes annotated directly, continued:
- PPP5C: enables, IPI with PPP5C PMID:21360678
- CDR2L: enables, IPI with CDR2L PMID:32296183
- NAMPT: enables, IPI with NAMPT PMID:16783377; IPI with NAMPT PMID:19666527; IEA
- TSC22D1: enables, IDA PMID:26752201
- SNX2: enables, IPI with SNX2 PMID:9819414
- XBP1: enables, IPI with XBP1 PMID:20102225; IPI with XBP1 PMID:23661758
- FADD: enables, IPI with FADD PMID:25502805; IPI with FADD PMID:30561431; IPI with FADD PMID:31515488; IPI with FADD PMID:32296183; 2 more
- MMP9: enables, IPI with MMP9 PMID:17937912; IPI with MMP9 PMID:18077379; IPI with MMP9 PMID:23601700
- SRPX2: enables, IDA PMID:24179158
- CASC3: enables, IDA PMID:12080473
- FCER1G: enables, IDA PMID:14967045; IEA
- OPLAH: enables, IPI with OPLAH PMID:32296183
- MRM3: enables, IPI with MRM3 PMID:32296183
- MX1: enables, IPI with MX1 PMID:20428112; IPI with MX1 PMID:25295396; IPI with MX1 PMID:25416956; IPI with MX1 PMID:32296183
- HSD17B14: enables, IPI with HSD17B14 PMID:16189514; IPI with HSD17B14 PMID:25416956; IPI with HSD17B14 PMID:27107012; IPI with HSD17B14 PMID:31515488; 1 more
- ACADSB: enables, IDA PMID:11013134
- FGFRL1: enables, IPI with FGFRL1 PMID:18061161
- GPX3: enables, IPI with GPX3 PMID:3693360
- TCP10L: enables, IPI with TCP10L PMID:17377852
- ABCB7: enables, IPI with ABCB7 PMID:30765471
- PSME3: enables, IPI with PSME3 PMID:16169070; IPI with PSME3 PMID:16189514; IPI with PSME3 PMID:25416956; IPI with PSME3 PMID:27107012; 1 more
- CDA: enables, IPI with CDA PMID:31515488; IPI with CDA PMID:32296183; IPI with CDA PMID:9596658; IEA
- HGF: enables, IPI with HGF PMID:17804794; IPI with HGF PMID:20624990; IPI with HGF PMID:22897854
- NOL3: enables, IPI with NOL3 PMID:16189514
- CD226: enables, IPI with CD226 PMID:25465800; IPI with CD226 PMID:30591568
- VCP: enables, IPI with VCP PMID:20512113; IPI with VCP PMID:24055316; IPI with VCP PMID:25416956; IPI with VCP PMID:26712278; 3 more
- STAT6: enables, IPI with STAT6 PMID:22000020
- SLAMF7: enables, IPI with SLAMF7 PMID:15153464; IPI with SLAMF7 PMID:21982860; IPI with SLAMF7 PMID:35922511
- ST8SIA3: enables, IPI with ST8SIA3 PMID:26192331
- CDC42: enables, IPI with CDC42 PMID:9748241
- ESAM: enables, IPI with ESAM PMID:21982860; IPI with ESAM PMID:35922511
- NHERF2: enables, IPI with NHERF2 PMID:22587461; IPI with NHERF2 PMID:36115835
- MDM2: enables, IPI with MDM2 PMID:17159902; IPI with MDM2 PMID:17936559; IPI with MDM2 PMID:22493164; IEA
- ETS1 (ETS proto-oncogene 1, transcription factor): enables, IPI with ETS1 PMID:25609649
- HIP1R: enables, IPI with HIP1R PMID:16415883
- SLC25A12: enables, IDA PMID:25410934
- MCEMP1: enables, IPI with MCEMP1 PMID:32296183
- SNX33: enables, IPI with SNX33 PMID:19487689; IPI with SNX33 PMID:23085988
- CDC5L: enables, IPI with CDC5L PMID:20176811; IPI with CDC5L PMID:20467437
- BANF2: enables, IPI with BANF2 PMID:32296183
- KRTAP6-2: enables, IPI with KRTAP6-2 PMID:32296183
- TLR6: enables, IPI with TLR6 PMID:23155421; IDA PMID:25088687
- LCE2B: enables, IPI with LCE2B PMID:32296183
- EDC3: enables, IPI with EDC3 PMID:18678652; IPI with EDC3 PMID:25416956; IPI with EDC3 PMID:29892012; IPI with EDC3 PMID:31515488; 1 more
- OPTN: enables, IPI with OPTN (occurs in cytoplasm) PMID:23414517; IPI with OPTN (occurs in cytoplasm) PMID:24983867; IPI with OPTN (occurs in cytoplasm) PMID:25416956; IPI with OPTN (occurs in cytoplasm) PMID:25910212; 2 more
- NDE1: enables, IPI with NDE1 PMID:22843697; IEA
- PLK1 (polo like kinase 1): enables, IPI with PLK1 PMID:21041660; IPI with PLK1 PMID:23354166; IPI with PLK1 PMID:26192437
- SRI: enables, IPI with SRI PMID:17699613; IPI with SRI PMID:18330356
- TOPBP1: enables, IPI with TOPBP1 PMID:17006541
- IK: enables, IPI with IK PMID:22365833
- ILDR1: enables, IDA PMID:15381095
- FBP2: enables, IPI with FBP2 PMID:25416956; IPI with FBP2 PMID:31515488; IPI with FBP2 PMID:32296183
- TGFBI: enables, IPI with TGFBI PMID:31197037
- MUC20: enables, IPI with MUC20 PMID:15314156
- SNRNP200: enables, IPI with SNRNP200 PMID:22365833
- SHMT1: enables, IPI with SHMT1 PMID:25416956; IPI with SHMT1 PMID:32296183
- NECTIN3: enables, IPI with NECTIN3 PMID:22902367; IEA
- MFN1: enables, IPI with MFN1 PMID:29483649
- ARRDC1: enables, IPI with ARRDC1 PMID:22315426
- MBIP: enables, IPI with MBIP PMID:16189514; IPI with MBIP PMID:19060904
- TERF1 (telomeric repeat binding factor 1): enables, IPI with TERF1 (has input TERF1) PMID:19487455; IPI with TERF1 PMID:9391075
- SMIM3: enables, IPI with SMIM3 PMID:32296183
- GNPDA2: enables, IBA
- FKRP: enables, IPI with FKRP PMID:31949166
- STING1: enables, IPI with STING1 PMID:19433799; IPI with STING1 PMID:22312431; IPI with STING1 PMID:22728658; IPI with STING1 PMID:22728659; 4 more
- CYSRT1: enables, IPI with CYSRT1 PMID:32296183
- KRTAP9-3: enables, IPI with KRTAP9-3 PMID:32296183
- CAMK2G: enables, IPI with CAMK2G PMID:20668654
- FRS3: enables, IPI with FRS3 PMID:25814554; IPI with FRS3 PMID:32296183
- GTPBP2: enables, IPI with GTPBP2 PMID:32296183
- BRCA1: enables, IPI with BRCA1 PMID:29656893; IPI with BRCA1 PMID:34591612; IPI with BRCA1 PMID:8944023
- ZNF783: enables, IPI with ZNF783 PMID:32296183; IEA
- BTK: enables, IPI with BTK PMID:11577348
- TRIM69: enables, IPI with TRIM69 PMID:32296183
- ZBTB48: enables, IPI with ZBTB48 PMID:25416956; IPI with ZBTB48 PMID:32296183
- MRE11: enables, IPI with MRE11 PMID:22078559
- ANKRD36B: enables, IPI with ANKRD36B PMID:32296183
- SIL1: enables, IPI with SIL1 PMID:31258504
- STAT3: enables, IPI with STAT3 PMID:17676033; IPI with STAT3 PMID:21988832; IPI with STAT3 PMID:25609649; IPI with STAT3 PMID:7510216
- ATAD3A: enables, IPI with ATAD3A PMID:30914652
- AGTRAP: enables, IPI with AGTRAP PMID:32296183
- MCPH1: enables, IPI with MCPH1 PMID:18660752
- CLEC2B: enables, IPI with CLEC2B PMID:20194751
- TLR3: enables, IPI with TLR3 PMID:18172197; IPI with TLR3 PMID:23155421; IPI with TLR3 PMID:25217833
- CAD: enables, IPI with CAD PMID:24332717; IEA
- RASEF: enables, IPI with RASEF PMID:17448446
- MMUT: enables, IDA PMID:20876572; IPI with MMUT PMID:20876572
- VWF: enables, IPI with VWF PMID:10887119; IPI with VWF PMID:16409464; IPI with VWF PMID:17895385; IPI with VWF PMID:18182488; 2 more
- NOXA1: enables, IPI with NOXA1 PMID:32296183
- RASSF3 (Ras association domain family member 3): enables, IPI with RASSF3 PMID:20920251
- PRPF19: enables, IPI with PRPF19 PMID:16332694
- DHPS: enables, IPI with DHPS PMID:25416956; IPI with DHPS PMID:32296183; IEA
- CBX5: enables, IPI with CBX5 PMID:18716626; IPI with CBX5 PMID:21888893; IEA
- NOP53: enables, IDA PMID:24735870
- STEAP3: enables, IPI with STEAP3 PMID:18495927
- G6PD: enables, IPI with G6PD PMID:24769394; IPI with G6PD PMID:25416956
- CAMK2B: enables, IPI with CAMK2B PMID:20668654; IPI with CAMK2B PMID:25416956
- CARD16: enables, IDA PMID:11432859
- FN1: enables, IPI with FN1 PMID:17914904; IPI with FN1 PMID:18042364; IPI with FN1 PMID:19826086; IPI with FN1 PMID:19931242; 1 more
- IMPA1: enables, IPI with IMPA1 PMID:16189514; IPI with IMPA1 PMID:19447967; IPI with IMPA1 PMID:21516116; IPI with IMPA1 PMID:25416956; 1 more
- CST3 (cystatin C): enables, IPI with CST3 PMID:25479090; IPI with CST3 PMID:26865059
- TNFSF10: enables, IDA PMID:26457518
- ZNF250: enables, IPI with ZNF250 PMID:25416956; IPI with ZNF250 PMID:32296183
- KCNK9: enables, IDA PMID:38630723
- GNPNAT1: enables, IPI with GNPNAT1 PMID:18675810; IPI with GNPNAT1 PMID:25416956
- FOS: enables, IPI with FOS PMID:23661758; IPI with FOS PMID:25609649
- SLC9A6: enables, IDA PMID:32277048
- MAX: enables, IPI with MAX PMID:25609649; IPI with MAX PMID:9184233
- TUBA1A: enables, IPI with TUBA1A PMID:29568061; IPI with TUBA1A PMID:30274285
- RRM2B: enables, IPI with RRM2B PMID:25416956; IPI with RRM2B PMID:25502805; IPI with RRM2B PMID:31515488
- DMC1: enables, IPI with DMC1 PMID:25416956; IPI with DMC1 PMID:25502805; IPI with DMC1 PMID:31515488
- TLK2: enables, IPI with TLK2 PMID:32296183
- ZKSCAN4: enables, IPI with ZKSCAN4 PMID:25416956; IPI with ZKSCAN4 PMID:26871637
- BANP: enables, IPI with BANP PMID:26871637; IPI with BANP PMID:32296183
- IGFBP6: enables, IPI with IGFBP6 PMID:32296183
- CALCA: enables, IPI with CALCA PMID:23395606
- GSTM5: enables, IPI with GSTM5 PMID:25416956; IPI with GSTM5 PMID:32296183
- YWHAZ: enables, IPI with YWHAZ PMID:16376338; IPI with YWHAZ PMID:20618440; IEA
- ANGPTL4: enables, IPI with ANGPTL4 PMID:19028676; IEA
- SELENOK: enables, IPI with SELENOK PMID:25117454
- DAB2IP: enables, IPI with DAB2IP PMID:12813029
- SOD2: enables, IPI with SOD2 PMID:19822147; IPI with SOD2 PMID:21988832; IEA
- BACC1: enables, IPI with BACC1 PMID:32296183
- TMEM43 (transmembrane protein 43): enables, IPI with TMEM43 PMID:21391237; IEA
- TFRC (transferrin receptor): enables, IPI with TFRC PMID:20208545; IPI with TFRC PMID:23384347; IPI with TFRC PMID:29302006
- FGFR2 (fibroblast growth factor receptor 2): enables, IPI with FGFR2 PMID:19060208; IPI with FGFR2 PMID:9700203
- HINT3: enables, IDA PMID:17870088
- CRYBA4: enables, IPI with CRYBA4 PMID:31254514
- SMAD3: enables, IPI with SMAD3 PMID:18729074; IPI with SMAD3 PMID:22045334; IEA
- CRMP1: enables, IPI with CRMP1 PMID:24722188; IPI with CRMP1 PMID:25416956
- MAF: enables, IPI with MAF PMID:20102225; IPI with MAF PMID:23661758
- DVL2: enables, IPI with DVL2 PMID:16189514; IPI with DVL2 PMID:27107012; IEA
- AHNAK: enables, IPI with AHNAK PMID:21940993
- RACK1 (receptor for activated C kinase 1): enables, IPI with RACK1 PMID:24947010; IPI with RACK1 PMID:35271311
- EPRS1: enables, IPI with EPRS1 PMID:23263184
- SACS (sacsin molecular chaperone): enables, IPI with SACS PMID:21507954
- CASQ1: enables, IDA PMID:27185316; IDA PMID:28895244
- SEPTIN3: enables, IPI with SEPTIN3 PMID:25416956; IPI with SEPTIN3 PMID:32296183
- EMILIN1: enables, IPI with EMILIN1 PMID:10821830; IPI with EMILIN1 PMID:18463100; IPI with EMILIN1 PMID:25416956; IPI with EMILIN1 PMID:32296183; 1 more
- CCDC61: enables, IMP PMID:32375023
- CAMK2D (calcium/calmodulin dependent protein kinase II delta): enables, IPI with CAMK2D PMID:20668654; IPI with CAMK2D PMID:25416956; IPI with CAMK2D PMID:31515488
- HMGXB4: enables, IPI with HMGXB4 PMID:32296183
- APOA4: enables, IPI with APOA4 PMID:22579246
- SGTA: enables, IPI with SGTA PMID:25036637; IPI with SGTA PMID:32296183; IEA
- ANO1: enables, IPI with ANO1 PMID:28559167; IEA
- SHMT2: enables, IPI with SHMT2 PMID:37398436; IEA
- TNC: enables, IPI with TNC PMID:17971437; IPI with TNC PMID:29150600
- GALE: enables, IPI with GALE PMID:16189514; IPI with GALE PMID:25416956; IPI with GALE PMID:25502805; IPI with GALE PMID:31515488; 1 more
- PDCD6: enables, IPI with PDCD6 PMID:16189514; IPI with PDCD6 PMID:18940611; IPI with PDCD6 PMID:21988832; IPI with PDCD6 PMID:25416956
- ISCA2: enables, IPI with ISCA2 PMID:25347204; IPI with ISCA2 PMID:31831856
- ROBO2: enables, IDA PMID:12504588
- RBMY1C: enables, IPI with UniProtKB:P0DJD4 PMID:10749975
- CSK: enables, IPI with CSK PMID:19888460
- EPOR: enables, IPI with EPOR PMID:16116438; IPI with EPOR PMID:21058338
- IRF5: enables, IPI with IRF5 PMID:18836453
- GSTZ1: enables, IPI with GSTZ1 PMID:16189514; IPI with GSTZ1 PMID:25416956; IPI with GSTZ1 PMID:32296183
- AMPD1: enables, IPI with AMPD1 PMID:32296183
- MRAP: enables, IPI with MRAP PMID:18077336; IPI with MRAP PMID:20371771
- UCK2: enables, IPI with UCK2 PMID:15130468; IPI with UCK2 PMID:32296183
- MLC1: enables, IPI with MLC1 (occurs in endoplasmic reticulum) PMID:15367490
- CADM1: enables, IPI with CADM1 PMID:23871486; IPI with CADM1 PMID:35922511
- TIMM8A: enables, IPI with TIMM8A PMID:11956200
- NFE2: enables, IPI with NFE2 PMID:20102225; IPI with NFE2 PMID:23661758
- C1QTNF3: enables, IPI with C1QTNF3 PMID:16213490; IEA
- DPY30: enables, IPI with DPY30 PMID:16189514; IPI with DPY30 PMID:19556245; IPI with DPY30 PMID:25416956; IPI with DPY30 PMID:32296183
- DAAM1: enables, IPI with DAAM1 PMID:16630611; IPI with DAAM1 PMID:18162551; IPI with DAAM1 PMID:18218625
- LRRC8A: enables, IPI with LRRC8A PMID:24790029; IPI with LRRC8A PMID:30095067; IPI with LRRC8A PMID:30127360; IEA
- TARDBP: enables, IPI with TARDBP PMID:19383787; IPI with TARDBP PMID:21666678; IPI with TARDBP PMID:22193716; IPI with TARDBP PMID:23384725; 4 more
- LITAF (lipopolysaccharide induced TNF factor): enables, IPI with LITAF PMID:27927196
- BIN1: enables, IPI with BIN1 PMID:23917616; IPI with BIN1 PMID:31413325
- DPP9: enables, IPI with DPP9 PMID:22001206
- MGST3: enables, IPI with MGST3 PMID:32296183
- PSMA7: enables, IPI with PSMA7 PMID:15225636; IPI with PSMA7 PMID:17948026
- HCN2: enables, IPI with HCN2 PMID:22006928
- GPR151: enables, IPI with GPR151 PMID:32296183
- TRPA1: enables, IPI with TRPA1 PMID:25855297
- PUF60: enables, IPI with PUF60 PMID:16189514; IPI with PUF60 PMID:21516116; IPI with PUF60 PMID:22365833; IPI with PUF60 PMID:25416956; 1 more
- MT-ND4 (mitochondrially encoded NADH dehydrogenase 4): enables, IDA PMID:37198654
- SKIL (SKI like proto-oncogene): enables, IPI with SKIL PMID:8514802
- CSNK2A1: enables, IPI with CSNK2A1 PMID:24013921; IPI with CSNK2A1 PMID:32296183; IPI with CSNK2A1 PMID:35271311
- TRIM6: enables, IPI with TRIM6 PMID:17156811; IEA
- PRAG1: enables, IDA PMID:29079850
- PRPS1: enables, IPI with PRPS1 PMID:16189514; IPI with PRPS1 PMID:25416956; IPI with PRPS1 PMID:25502805; IPI with PRPS1 PMID:25910212; 2 more
- RXRA: enables, IPI with RXRA PMID:7831303
- UPP1: enables, IPI with UPP1 PMID:19291308; IPI with UPP1 PMID:20856879
- IGHMBP2: enables, IPI with IGHMBP2 PMID:19299493
- GBP5: enables, IPI with GBP5 (occurs in Golgi apparatus) PMID:16189514; IPI with GBP5 (occurs in Golgi apparatus) PMID:20180847; IPI with GBP5 (occurs in Golgi apparatus) PMID:21151871
- TAF1D: enables, IPI with TAF1D PMID:32296183
- JMJD6: enables, IDA PMID:17534701; IPI with JMJD6 PMID:24360279; IEA
- PDGFA: enables, IPI with PDGFA PMID:20534510
- KCNH2: enables, IPI with KCNH2 PMID:24931372; IPI with KCNH2 PMID:8995352
- RPL22: enables, IPI with RPL22 PMID:32296183
- CPNE1: enables, IPI with CPNE1 PMID:18212740
- RASSF5: enables, IPI with RASSF5 PMID:17517604
- LNX2: enables, IPI with LNX2 PMID:25416956; IPI with LNX2 PMID:36115835; IEA
- VPS4B: enables, IDA PMID:16193069
- KCNK13: enables, IDA PMID:25148687
- DECR1: enables, IPI with DECR1 PMID:15531764
- FHL2: enables, IPI with FHL2 PMID:10906324; IPI with FHL2 PMID:18255255
- HDAC4: enables, IPI with HDAC4 PMID:17360518
- TRPV4: enables, IPI with TRPV4 PMID:26146187
- MDFI: enables, IPI with MDFI PMID:16189514; IPI with MDFI PMID:25416956; IPI with MDFI PMID:27107012
- GARS1: enables, IPI with GARS1 PMID:17545306; IPI with GARS1 PMID:17595294
- GSTO2: enables, IPI with GSTO2 PMID:25416956; IPI with GSTO2 PMID:32296183
- PSAP: enables, IPI with PSAP PMID:18462685
- HAS1: enables, IPI with HAS1 (occurs in Golgi apparatus; occurs in plasma membrane) PMID:25795779
- MICALL1: enables, IPI with MICALL1 PMID:23596323
- GNMT: enables, IPI with GNMT PMID:16189514; IPI with GNMT PMID:25502805; IPI with GNMT PMID:26871637; IPI with GNMT PMID:31515488; 1 more
- PITX2: enables, IPI with PITX2 PMID:12612071
- APOBEC2: enables, IPI with APOBEC2 PMID:17187054
- ACADM: enables, IDA PMID:19224950; IPI with ACADM PMID:37257730
- SST: enables, IPI with SST PMID:15247250; IPI with SST PMID:28650319; IPI with SST PMID:32915532
- CENPC: enables, IPI with CENPC PMID:19503796
- STOM: enables, IPI with STOM PMID:32296183; IPI with STOM PMID:9642292; IEA
- PADI3: enables, IPI with PADI3 PMID:25416956; IPI with PADI3 PMID:32296183
- NT5C2: enables, IDA PMID:10092873; IDA PMID:21396942
- GYPA: enables, IPI with GYPA PMID:14681217; IPI with GYPA PMID:15067009; IPI with GYPA PMID:23155421
- CSRP3: enables, IPI with CSRP3 PMID:24860983
- TRIP10: enables, IPI with TRIP10 PMID:17512409; IPI with TRIP10 PMID:18329367; IPI with TRIP10 PMID:25416956; IPI with TRIP10 PMID:32296183
- DDX39A: enables, IPI with DDX39A PMID:25416956; IPI with DDX39A PMID:32296183
- LEPROTL1: enables, IPI with LEPROTL1 PMID:32296183
- L3MBTL1: enables, IPI with L3MBTL1 PMID:12588862
- MAPRE2: enables, IPI with MAPRE2 PMID:16189514; IPI with MAPRE2 PMID:25416956; IPI with MAPRE2 PMID:32296183
- ZNF365: enables, IPI with ZNF365 PMID:16617106
- MT-RNR2 (mitochondrially encoded 16S RNA): enables, IPI with UniProtKB:Q8IVG9 PMID:12787071
- PLK4: enables, IPI with PLK4 PMID:16189514; IPI with PLK4 PMID:24997597; IPI with PLK4 PMID:25416956; IPI with PLK4 PMID:27107012; 1 more
- PDGFB: enables, IPI with PDGFB PMID:1396586; IPI with PDGFB PMID:23139410; IPI with PDGFB PMID:7679113
- MAP3K7: enables, IPI with MAP3K7 PMID:27426733
- THG1L: enables, IPI with THG1L PMID:21059936; IPI with THG1L PMID:21516116; IPI with THG1L PMID:25416956
- AMD1: enables, IPI with AMD1 PMID:32296183
- SLBP: enables, IPI with SLBP PMID:23286197
- SDC3: enables, IPI with SDC3 PMID:18093920
- SMARCA4: enables, IPI with SMARCA4 PMID:12917342; IPI with SMARCA4 PMID:35512704
- SUMO1P1 (SUMO1 pseudogene 1): enables, IPI with UniProtKB:G2XKQ0 PMID:27211601
- RYR2: enables, IPI with RYR2 PMID:10830164; IEA
- KMT2A (lysine methyltransferase 2A): enables, IPI with KMT2A PMID:10656681; IPI with KMT2A PMID:11313484
- PALS1: enables, IPI with PALS1 PMID:15914641; IPI with PALS1 PMID:34103506
- KLHL12: enables, IPI with KLHL12 PMID:16189514; IPI with KLHL12 PMID:25416956; IPI with KLHL12 PMID:27107012; IPI with KLHL12 PMID:30190310; 1 more
- UBASH3B: enables, IPI with UBASH3B PMID:25416956; IPI with UBASH3B PMID:32296183
- CLK3 (CDC like kinase 3): enables, IPI with CLK3 PMID:25416956; IPI with CLK3 PMID:32296183
- HTR2C: enables, IPI with HTR2C (occurs in plasma membrane) PMID:15518545; IPI with HTR2C (occurs in plasma membrane) PMID:16195233; IPI with HTR2C (occurs in plasma membrane) PMID:25770211; IPI with HTR2C (occurs in plasma membrane) PMID:28258217
- RBM45: enables, IPI with RBM45 PMID:32296183
- CSF1: enables, IPI with CSF1 PMID:22153499; IPI with CSF1 PMID:22902366; IEA
- BLTP3A: enables, IPI with BLTP3A PMID:15361834
- MVP: enables, IPI with MVP PMID:21988832; IPI with MVP PMID:24722188; IPI with MVP PMID:25416956; IPI with MVP PMID:32296183
- ZNF837 (zinc finger protein 837): enables, IPI with ZNF837 PMID:32296183; IEA
- NTRK1: enables, IPI with NTRK1 PMID:21187090; IPI with NTRK1 PMID:28197073
- NFKBIA: enables, IPI with NFKBIA PMID:16951195
- STIM1: enables, IPI with STIM1 PMID:17517596; IPI with STIM1 PMID:19249086; IPI with STIM1 PMID:20418871; IPI with STIM1 PMID:21427704; 2 more
- NIF3L1: enables, IPI with NIF3L1 PMID:12951069; IPI with NIF3L1 PMID:16189514; IPI with NIF3L1 PMID:25416956; IPI with NIF3L1 PMID:31515488
- DEFB1 (defensin beta 1): enables, IDA PMID:23938203
- ZSCAN32: enables, IPI with ZSCAN32 PMID:16189514; IPI with ZSCAN32 PMID:20211142; IPI with ZSCAN32 PMID:25416956; IEA
- OIP5: enables, IPI with OIP5 PMID:17199038; IPI with OIP5 PMID:32296183
- IDH1: enables, IPI with IDH1 PMID:19935646; IPI with IDH1 PMID:21516116; IPI with IDH1 PMID:26436839
- CFHR5: enables, IPI with CFHR5 PMID:23487775
- ZCCHC17: enables, IPI with ZCCHC17 PMID:32296183
- OAT: enables, IPI with OAT PMID:23076989
- LMNA: enables, IPI with LMNA PMID:25910212
- ROPN1: enables, IPI with ROPN1 PMID:25416956; IPI with ROPN1 PMID:27107012; IPI with ROPN1 PMID:32296183
- NUDT5: enables, IPI with NUDT5 PMID:32296183
- COIL: enables, IPI with COIL PMID:16713569
- ZNF3 (zinc finger protein 3): enables, IPI with ZNF3 PMID:18255255
- POLQ: enables, IPI with POLQ PMID:26636256
- ERBB2: enables, IPI with ERBB2 PMID:12000754; IPI with ERBB2 PMID:16843263; IPI with ERBB2 PMID:17148612; IPI with ERBB2 PMID:19650109; 5 more
- NAF1: enables, IPI with NAF1 PMID:32296183
- VWA2 (von Willebrand factor A domain containing 2): enables, IDA PMID:14506275; IEA
- SLC9A1: enables, IDA PMID:17073455; IDA PMID:34108458
- SMN1: enables, IPI with UniProtKB:Q16637 PMID:14715275; IPI with UniProtKB:Q16637 PMID:16189514; IPI with UniProtKB:Q16637 PMID:19928837; IPI with UniProtKB:Q16637 PMID:21516116; 8 more
- GLUL: enables, IPI with GLUL PMID:16189514; IPI with GLUL PMID:19447967; IPI with GLUL PMID:21988832; IPI with GLUL PMID:25416956; 2 more
- PEX11B: enables, IPI with PEX11B PMID:17408615
- CCDC88C: enables, ISS PMID:14750955
- RPS19: enables, IPI with RPS19 PMID:11226885
- KIR2DL3: enables, IPI with KIR2DL3 PMID:32296183
- SAT2 (spermidine/spermine N1-acetyltransferase family member 2): enables, IPI with SAT2 PMID:25416956; IPI with SAT2 PMID:31515488; IPI with SAT2 PMID:32296183
- EPCIP: enables, IPI with EPCIP PMID:37681898
- ROPN1L: enables, IPI with ROPN1L PMID:32296183
- PEF1: enables, IPI with PEF1 PMID:32296183
- EIF3F: enables, IPI with EIF3F PMID:32296183
- MGST2: enables, IDA PMID:26066610; IPI with MGST2 PMID:32296183
- BNIP3L: enables, IPI with BNIP3L PMID:10381623; IPI with BNIP3L PMID:16189514; IPI with BNIP3L PMID:21516116; IPI with BNIP3L PMID:25416956; 2 more
- AQP1: enables, IPI with AQP1 PMID:17632520; IPI with AQP1 PMID:25416956
- OTOP3: enables, ISS; IBA
- ZNF24: enables, IPI with ZNF24 PMID:31515488; IPI with ZNF24 PMID:32296183
- PPP1R13L: enables, IPI with PPP1R13L PMID:18275817; IPI with PPP1R13L PMID:23623661
- HTT: enables, IPI with HTT PMID:19487684; IPI with HTT PMID:22119730; IPI with HTT PMID:22854022; IPI with HTT PMID:23275563; 1 more
- GPHN: enables, IDA PMID:25025157; IEA
- SLC4A4: enables, IPI with SLC4A4 PMID:20798035; IPI with SLC4A4 PMID:29500354
- HOMER3: enables, IPI with HOMER3 PMID:25416956; IPI with HOMER3 PMID:31515488; IPI with HOMER3 PMID:32296183
- EGFR: enables, IPI with EGFR (occurs in cell cortex) PMID:16777603; IPI with EGFR (occurs in cell cortex) PMID:17148612; IPI with EGFR (occurs in cell cortex) PMID:18042729; IPI with EGFR (occurs in cell cortex) PMID:19563760; 18 more
- S100A1: enables, IPI with S100A1 PMID:10913138; IPI with S100A1 PMID:15171681; IPI with S100A1 PMID:16189514; IPI with S100A1 PMID:21296671; 3 more
- CCHCR1: enables, IPI with CCHCR1 PMID:25416956; IPI with CCHCR1 PMID:32296183
- KRTAP9-2: enables, IPI with KRTAP9-2 PMID:25416956; IPI with KRTAP9-2 PMID:32296183
- CEP57L1: enables, IPI with CEP57L1 PMID:25416956; IPI with CEP57L1 PMID:32296183; IEA
- TH: enables, IPI with TH PMID:32296183
- FGF2: enables, IPI with FGF2 PMID:11708770
- CD74: enables, TAS PMID:12782713
- TFAP2A: enables, IPI with TFAP2A PMID:1998122
- TLR4 (toll like receptor 4): enables, IPI with TLR4 PMID:23059983; IPI with TLR4 PMID:23155421; IPI with TLR4 PMID:31319868
- SLC31A1: enables, IPI with SLC31A1 PMID:16501047; IPI with SLC31A1 PMID:19240214
- LCN2 (lipocalin 2): enables, IPI with LCN2 PMID:32296183; IEA
- PSMC3: enables, IPI with PSMC3 PMID:25416956; IPI with PSMC3 PMID:32296183
- MYD88: enables, IPI with MYD88 PMID:11544529; IPI with MYD88 PMID:17258210; IPI with MYD88 PMID:21516116; IPI with MYD88 PMID:21988832; 6 more
- PAK2: enables, IPI with PAK2 PMID:16837009
- ZNF212: enables, IPI with ZNF212 PMID:18255255
- FKBP6: enables, IPI with FKBP6 PMID:26567527; IPI with FKBP6 PMID:32296183
- SMAD4: enables, IPI with SMAD4 PMID:10647180; IPI with SMAD4 PMID:21988832; IPI with SMAD4 PMID:25609649; IPI with SMAD4 PMID:35512704; 2 more
- ZNF792: enables, IPI with ZNF792 PMID:25416956; IPI with ZNF792 PMID:32296183
- XIAP: enables, IPI with XIAP PMID:16189514; IPI with XIAP PMID:19273858; IPI with XIAP PMID:27107012; IPI with XIAP PMID:31515488
- NUDT14: enables, IPI with NUDT14 PMID:25416956; IPI with NUDT14 PMID:31515488; IPI with NUDT14 PMID:32296183
- RNF5: enables, IPI with RNF5 PMID:25416956; IPI with RNF5 PMID:32296183
- BLM: enables, IDA PMID:10359700
- PCNA: enables, IPI with PCNA (occurs in PCNA complex) PMID:15681588; IPI with PCNA (occurs in PCNA complex) PMID:15805117; IPI with PCNA (occurs in PCNA complex) PMID:25416956; IPI with PCNA (occurs in PCNA complex) PMID:26030842; 2 more
- CD3D: enables, IDA PMID:14967045
- TFF3: enables, IPI with TFF3 PMID:20423149; IPI with TFF3 PMID:31658587
- CTH: enables, IPI with CTH PMID:16189514; IPI with CTH PMID:25416956; IPI with CTH PMID:32296183
- COL25A1: enables, IPI with COL25A1 PMID:15522881
- ZNF446: enables, IPI with ZNF446 PMID:25416956; IPI with ZNF446 PMID:32296183
- CCDC66: enables, IPI with CCDC66 PMID:32453716
- ADRA1D: enables, IPI with ADRA1D PMID:14645668; IPI with ADRA1D PMID:26617989; IPI with ADRA1D PMID:27382054
- FGFR1: enables, IPI with FGFR1 PMID:19696444; IPI with FGFR1 PMID:20133753
- SIAH1: enables, IPI with SIAH1 PMID:21988832; IPI with SIAH1 PMID:22493164; IPI with SIAH1 PMID:25416956
- PRMT1: enables, IPI with PRMT1 PMID:16169070; IPI with PRMT1 PMID:23455924; IPI with PRMT1 PMID:25416956; IDA PMID:26876602; 1 more
- CT45A10: enables, IPI with CT45A10 PMID:32296183
- MASP2: enables, IPI with MASP2 PMID:11290788; IPI with MASP2 PMID:15117939
- RBKS: enables, IPI with RBKS PMID:31515488; IPI with RBKS PMID:32296183
- ERBB3: enables, IPI with ERBB3 PMID:21575594; IPI with ERBB3 PMID:23436906
- APP: enables, IPI with APP PMID:16193067; IPI with APP PMID:16286452; IPI with APP PMID:16492752; IPI with APP PMID:17116874; 60 more
- RAB11FIP2: enables, IPI with RAB11FIP2 PMID:16905101; IPI with RAB11FIP2 PMID:32296183
- GAPDH: enables, IPI with GAPDH PMID:20392205; IPI with GAPDH PMID:21988832
- AMOTL1: enables, IDA PMID:16019084
- AQP5: enables, IPI with AQP5 PMID:18768791
- LY6G6C: enables, IDA PMID:17008713; IEA
- ACACB: enables, IPI with ACACB PMID:20457939
- UBQLN4 (ubiquilin 4): enables, IPI with UBQLN4 PMID:11001934; IPI with UBQLN4 PMID:16713569; IPI with UBQLN4 PMID:23459205
- ANXA4: enables, IPI with ANXA4 (occurs in plasma membrane; occurs in nuclear membrane) PMID:16687573
- XRCC4: enables, IPI with XRCC4 PMID:16169070; IPI with XRCC4 PMID:21070942; IPI with XRCC4 PMID:21768349; IPI with XRCC4 PMID:25416956; 2 more
- TSN: enables, IPI with TSN PMID:21988832; IPI with TSN PMID:32296183
- CERCAM: enables, IPI with CERCAM PMID:32296183
- CASR: enables, IPI with CASR PMID:34194040
- CD2AP: enables, IPI with CD2AP PMID:17020880; IPI with CD2AP PMID:31413325
- TPP2: enables, IPI with TPP2 PMID:22483107
- FCN3: enables, IPI with FCN3 PMID:19109177
- PFKFB1: enables, IPI with PFKFB1 PMID:12379646; IPI with PFKFB1 PMID:25416956; IPI with PFKFB1 PMID:32296183
- MTSS1: enables, IPI with MTSS1 PMID:14752106
- PPFIBP2: enables, IDA PMID:21462929
- PRPSAP2: enables, IPI with PRPSAP2 PMID:32296183
- SAFB2: enables, IPI with SAFB2 PMID:19674106
- LONP1 (lon peptidase 1, mitochondrial): enables, IPI with LONP1 PMID:14739292; IPI with LONP1 PMID:25574826
- IKZF3: enables, IPI with IKZF3 PMID:25416956; IPI with IKZF3 PMID:32296183
- NAPEPLD: enables, IPI with NAPEPLD PMID:25684574
- OR1D2: enables, IPI with OR1D2 PMID:18840687; IPI with OR1D2 PMID:19581598
- CD79B: enables, IDA PMID:14967045; IPI with CD79B PMID:20696394; IEA
- BRAF: enables, IPI with BRAF (occurs in cytosol) PMID:16858395; IPI with BRAF (occurs in cytosol) PMID:19727074; IPI with BRAF (occurs in cytosol) PMID:22169110; IPI with BRAF (occurs in cytosol) PMID:22510884; 3 more
- CAVIN1: enables, IPI with CAVIN1 PMID:24013648; IPI with CAVIN1 PMID:32296183
- MCOLN1: enables, IPI with MCOLN1 PMID:29019983; IPI with MCOLN1 PMID:30305615
- SUMF2: enables, IPI with SUMF2 PMID:15962010; IEA
- DHX8: enables, IPI with DHX8 PMID:22365833
- PACSIN2: enables, IPI with PACSIN2 PMID:16189514; IPI with PACSIN2 PMID:20188097; IPI with PACSIN2 PMID:25416956; IPI with PACSIN2 PMID:31515488; 1 more
- LCE5A: enables, IPI with LCE5A PMID:32296183
- SLC30A7: enables, IPI with SLC30A7 PMID:15994300
- NCAM2: enables, IPI with NCAM2 PMID:21300289
- SH3BP4: enables, IPI with SH3BP4 PMID:16325581
- GMCL1: enables, IPI with GMCL1 PMID:27107012; IPI with GMCL1 PMID:32296183
- TMCC3 (transmembrane and coiled-coil domain family 3): enables, IPI with TMCC3 PMID:27697108
- SORBS2: enables, IPI with SORBS2 PMID:32296183
- NMRAL1 (NmrA like redox sensor 1): enables, IPI with NMRAL1 PMID:17496144
- WAS: enables, IPI with WAS PMID:10724160; IPI with WAS PMID:12769847; IPI with WAS PMID:18650809; IEA
- SDC4 (syndecan 4): enables, IPI with SDC4 PMID:18093920; IEA
- STX2: enables, IPI with STX2 PMID:32296183
- CISD1: enables, IPI with CISD1 PMID:17766439; IPI with CISD1 PMID:17766440
- ATG16L1: enables, IPI with ATG16L1 PMID:20562859; IPI with ATG16L1 PMID:23392225; IEA
- ADRB2: enables, IPI with ADRB2 PMID:15518545; IPI with ADRB2 PMID:19763081; IPI with ADRB2 PMID:20590567
- RAD50: enables, IPI with RAD50 PMID:28134932
- SPATC1L: enables, IPI with SPATC1L PMID:32296183
- MPC2 (mitochondrial pyruvate carrier 2): enables, IPI with MPC2 PMID:32296183
- KLHL2: enables, IPI with KLHL2 PMID:25416956; IPI with KLHL2 PMID:31515488; IPI with KLHL2 PMID:32296183
- HTRA3: enables, IPI with HTRA3 PMID:26110759; IPI with HTRA3 PMID:28642151; IPI with HTRA3 PMID:31899476
- PEAK1: enables, IDA PMID:29212708
- TRIM29: enables, IPI with TRIM29 PMID:16189514; IPI with TRIM29 PMID:20211142; IPI with TRIM29 PMID:32296183
- MAPRE3: enables, IPI with MAPRE3 PMID:27107012; IPI with MAPRE3 PMID:32296183
- AMFR: enables, IPI with AMFR PMID:17310145; IPI with AMFR PMID:19223579; IPI with AMFR PMID:23942235
- CHL1: enables, IPI with CHL1 PMID:35922511
- PDZK1: enables, IPI with PDZK1 PMID:36115835
- NBL1: enables, IMP PMID:23063586
- BNIPL: enables, IPI with BNIPL PMID:12901880
- HDAC5: enables, IPI with HDAC5 PMID:32296183
- ALDH18A1: enables, IDA PMID:26297558
- HAS3: enables, IPI with HAS3 (occurs in Golgi apparatus; occurs in plasma membrane) PMID:25795779
- EIF2B1: enables, IPI with EIF2B1 PMID:25416956; IPI with EIF2B1 PMID:25502805; IPI with EIF2B1 PMID:29599213; IPI with EIF2B1 PMID:31515488; 1 more
- PLLP: enables, IDA PMID:26002055
- PHYKPL: enables, IPI with PHYKPL PMID:16189514; IPI with PHYKPL PMID:25416956; IPI with PHYKPL PMID:31515488; IPI with PHYKPL PMID:32296183
- HEXIM2: enables, IPI with HEXIM2 PMID:21516116; IPI with HEXIM2 PMID:25416956; IPI with HEXIM2 PMID:32296183
- RNF20 (ring finger protein 20): enables, IPI with RNF20 PMID:32296183
- RHOXF2: enables, IPI with RHOXF2 PMID:16189514; IPI with RHOXF2 PMID:20211142; IPI with RHOXF2 PMID:25416956
- PRKG1: enables, IPI with PRKG1 PMID:20826808; IPI with PRKG1 PMID:27066748
- RBCK1: enables, IPI with RBCK1 PMID:25416956; IPI with RBCK1 PMID:30561431
